# HIST2H2AC

Organism: Homo sapiens
Source: miEAA, miRTarBase mature

microRNAs (25):
- hsa-miR-760
- hsa-miR-6756-5p
- hsa-miR-92b-3p
- hsa-miR-133b
- hsa-miR-6843-3p
- hsa-miR-8057
- hsa-miR-1293
- hsa-miR-6741-5p
- hsa-miR-6736-5p
- hsa-miR-520f-5p
- hsa-miR-6822-3p
- hsa-miR-363-5p
- hsa-miR-9-5p
- hsa-miR-1-3p
- hsa-miR-6848-3p
- hsa-miR-6745
- hsa-miR-221-3p
- hsa-miR-133a-3p
- hsa-miR-6766-5p
- hsa-miR-1262
- hsa-miR-4483
- hsa-miR-1276
- hsa-miR-1301-3p
- hsa-miR-34a-5p
- hsa-miR-4701-3p
